Gene list: ZNF572 human tf ARCHS4 coexpression
Species: Homo sapiens
Database: Enrichr library ARCHS4 TFs Coexp
Set type: genes whose expression correlates most with the named gene across public RNA-seq samples
Resource: http://amp.pharm.mssm.edu/archs4

Genes (299):
TRIM60P18, EIF4A2, SPIN1, CNNM3, TSSK6, DONSON, IRAG2, ARMCX2, CTD-2021A8.3, PGAM1P7, SCAF8, MMGT1, EFNB3, ZNF513, RP13-608F4.5, ANKHD1-EIF4EBP3, GOLGA6L5P, DGKE, THAP9, AC011530.4, ALG10, EXOC6, LUZP4, SUGP2, DERL3,
PPM1E, DCAF4L2, ZDHHC20, DSCC1, RBMX, HHEX, BCAS3, DLEU1, ZNF207, EFCAB8, GMPS, ASMTL, KIF18A, WDR33, DDX4, CTPS2, APPBP2, RALGAPA1, AXDND1, ASCL2, GJC3, CDCA7, TOPORS, HENMT1, RELCH,
SAXO1, LIN9, MAGOH2P, IGLL3P, ZNF134, KCNA6, TRIM37, GATA4, MTCO3P43, POLI, USP34, EPB41L5, CHRNA5, EEA1, ANKRD18EP, RPS6KB1, SNRPCP3, TATDN2P3, VIL1, GATA5, HTR2B, GTF2H2C_2, NAPEPLD, C21orf91, RTP4,
USP41P, KLHDC1, ZNF548, PPP4R3A, GCNT1P1, SLC25A43, CPSF7, CCDC117, UBXN2B, ZNF8-ERVK3-1, OPN3, SLC25A14P1, CSDE1, WWP1, GUF1, ZNF354C, C10orf88, GLB1, PPIP5K2, LRRTM3, DYNLT5, MED26, DAZL, TIGD7, RP11-548K12.1,
SERGEF, GOLGA8N, ZNF613, HMGCLL1, ZNF808, ZBTB1, NCOA2, POGK, CNTN4, BNIP3P26, RP11-98J23.2, LRPPRC, TESK2, TRPC5OS, INVS, NUFIP2, PNISR, CLK1, RP11-1217F2.22, RGS13, RP11-195E2.1, ZBTB24, SELENOI, NFXL1, HNRNPDL,
ZNF337, RP11-535M15.2, SRSF10, ZNF782, ACTL10, TMEM187, TMUB2, ZNF675, ZNF45, CTCF, QSER1, RP11-1277A3.2, PFN1P4, DCAF4L1, HERC4, PHTF2, ORMDL1, RP1-181J22.1, NCOA3, CTC-527H23.1, PRR22, TAS2R20, TAS2R10, SMARCAD1, ANKRD10,
ZNF438, GS1-124K5.2, BMP5, FAR1, DPPA2P1, SENP6, MYNN, ZNF701, UPRT, NCKAP1, PIAS1, LHX8, PSMD6, RP5-849H19.2, ERI2, CLTC, GABPA, UBTD2, CREB1, AP004290.1, N4BP2, PTAR1, SRSF2, ATAD2, ZNF470,
C5orf34, ITGA4, ATP8B4, ZNF12, UBR5, KLHL7, RPS12P20, SOCS4, LUC7L3, METTL14, FMO4, BNIP3P11, CCDC126, ZFTA, ZBTB26, METTL25, PRR5L, USP32, TEX2, SPOCK3, RP11-492I2.1, RP11-409K20.7, RNFT1, CHD9, FAM124B,
PM20D2, CENPS, NFE2L3, CAPNS2, ARPP19, PLAC1, RPS2P32, BMX, POM121L7P, RPS20P15, LCA5, CNST, ZSCAN29, FYTTD1, TYW2, MED13, XXBAC-B562F10.11, DIP2B, MINDY2, ZCCHC10, BRIP1, ATP1B3P1, HERC5, SLC25A24, USP32P1,
EPC1, MATR3, PIGFP1, UBE3A, NOXO1, CD46, USP32P3, KLHL11, RNF216, SLC35D3, SPTSSB, ZNF217, CT45A6, CEP152, ZXDA, AC009237.8, NANOGP2, PHF3, SLC25A19, SLF2, FOXJ3, MCM9, UBE3C, ODF1, ZNF790,
PTBP3, MAPK6, UHRF2, ERICH2, CTAGE6, ABHD17B, WAPL, ATOSA, EFCAB7, TET2, ZDHHC13, TMED8, RP11-876N24.1, PPWD1, RP11-27I1.6, LOC440461, RABGAP1, ZNF610, IGLV3-25, TDRD5, ANKRD50, ZNF77, ENPP4, OGA, TRIM33,
VN1R87P, RSPRY1, FTCDNL1, KMT2C, RBL1, TOMM40L, BRCA1, REST, MTCO1P28, RFX8, STAMBPL1, TEX12, PHF10, TGS1, TMEM64, USP25, RCOR3, THAP12P8, ZNF606, LTK, GOLGA8G, SF3B1, RP1-127B20.4, CCL27
